Compound: Blebbistatin
Species: Homo sapiens
Database: DSigDB
Evidence: PubChem bioassay activity

Targets (3):
- MAPT (microtubule associated protein tau): Potency 7.9433 uM
- STK33 (serine/threonine kinase 33)
- TDP1 (tyrosyl-DNA phosphodiesterase 1): Potency 6.3096 uM; Potency 8.9125 uM
